# nicotinate-nucleotide adenylyltransferase activity

Organism: Candida albicans SC5314
Source: Gene Ontology annotations
Aspect: molecular function
Evidence codes: IBA biological aspect of ancestor; IEA electronic annotation

Catalysis of the reaction: nicotinate beta-D-ribonucleotide + ATP + H+ = deamido-NAD+ + diphosphate.

Genes annotated directly (1):
- CAALFM_CR00350WA (nicotinamide-nucleotide adenylyltransferase): enables, IEA; IBA

Identifier: GO:0004515
Synonyms: ATP:nicotinate-nucleotide adenylyltransferase activity
Parent terms: is a adenylyltransferase activity
